Organism: Rattus norvegicus
Source: Gene Ontology annotations
Aspect: biological process
Evidence codes: IBA biological aspect of ancestor; IEA electronic annotation; ISO sequence orthology; ISS sequence or structural similarity

Genes annotated directly (5):
- Aifm2: involved in, IBA; IEA; ISO
- Camk2a (calcium/calmodulin-dependent protein kinase II alpha): acts upstream of, ISS; ISO
- Kat2b (lysine acetyltransferase 2B): involved in, IEA; ISO
- Psat1 (phosphoserine aminotransferase 1): acts upstream of, ISO
- Gstp1 (glutathione S-transferase pi 1): involved in, IEA; ISO

Genes annotated directly: involved in, ISS; ISO (6):
- Adgrg1 (adhesion G protein-coupled receptor G1)
- Aldh7a1 (aldehyde dehydrogenase 7 family, member A1)
- Egln3 (egl-9 family hypoxia-inducible factor 3)
- Fth1 (ferritin heavy chain 1)
- Hmox1 (heme oxygenase 1)
- Nqo1 (NAD(P)H quinone dehydrogenase 1)

Genes annotated directly: involved in, ISO (6):
Acly, Foxa2, Prkaa1, Slc25a1, Slc7a11, Usp18

Genes annotated directly: involved in, ISS; IEA; ISO (4):
Gpx4 Nfe2l2 Sc5d Sqstm1

GO term: negative regulation of ferroptosis
Any process that stops, prevents, or reduces the frequency, rate or extent of ferroptosis.
Identifier: GO:0110076
Parent terms: is a negative regulation of programmed cell death; is a regulation of ferroptosis
Regulates: negatively regulates ferroptosis
